Organism: Canis lupus familiaris
Source: Gene Ontology annotations
Aspect: biological process
Evidence codes: IEA electronic annotation

Genes annotated directly: involved in, IEA (13):
EAF2, INTS1, INTS11, INTS12, INTS13, INTS14, INTS15, INTS3, INTS5, INTS7, INTS8, PPP2CA, ZMYND11

Further genes annotated to more specific terms (30):
- CDC73 (cell division cycle 73)
- AFF1
- LEO1 (LEO1 homolog, Paf1/RNA polymerase II complex component)
- ZMYND8 (zinc finger MYND-type containing 8)
- PPP1R10 (protein phosphatase 1 regulatory subunit 10)
- ELL2
- CCNK (cyclin K)
- RNF168 (ring finger protein 168)
- LOC102152097
- ELL3
- RECQL5 (RecQ like helicase 5)
- PARP1 (poly(ADP-ribose) polymerase 1)
- PWWP2A (PWWP domain containing 2A)
- NELFCD (negative elongation factor complex member C/D)
- CTNNB1 (catenin beta 1)
- GTF2F1 (general transcription factor IIF subunit 1)
- LDB1 (LIM domain binding 1)
- NELFA (negative elongation factor complex member A)
- SUPT5H (SPT5 homolog, DSIF elongation factor subunit)
- PWWP2B (PWWP domain containing 2B)
- NELFE (negative elongation factor complex member E)
- CCNT1 (cyclin T1)
- PPP1CA (protein phosphatase 1 catalytic subunit alpha)
- WDR82 (WD repeat domain 82)
- NELFB (negative elongation factor complex member B)
- ELL
- CDK12 (cyclin dependent kinase 12)
- CDK13 (cyclin dependent kinase 13)
- CDK9 (cyclin dependent kinase 9)
- BTBD18 (BTB domain containing 18)

GO term: regulation of transcription elongation by RNA polymerase II
Any process that modulates the frequency, rate or extent of transcription elongation, the extension of an RNA molecule after transcription initiation and promoter clearance by the addition of ribonucleotides, catalyzed by RNA polymerase II.
Identifier: GO:0034243
Synonyms: regulation of RNA elongation from RNA polymerase II promoter; regulation of transcription elongation from RNA polymerase II promoter
Parent terms: is a regulation of DNA-templated transcription elongation
Regulates: regulates transcription elongation by RNA polymerase II
Child terms with annotated genes: positive regulation of transcription elongation by RNA polymerase II (23); negative regulation of transcription elongation by RNA polymerase II (9)
